segmentation
Danio rerio, Gene Ontology annotations

The regionalization process that divides an organism or part of an organism into a series of semi-repetitive parts, or segments, often arranged along a longitudinal axis.

Identifier: GO:0035282
Parent terms: is a regionalization
Child terms with annotated genes: somitogenesis (60); blastoderm segmentation (14); segment specification (10); central nervous system segmentation (8); brain segmentation (8)
Aspect: biological process
Evidence codes: IEA electronic annotation

Genes annotated directly (3):
- dlc (deltaC): involved in, IEA
- dld (deltaD): involved in, IEA
- notch1a (notch receptor 1a): involved in, IEA

Further genes annotated to more specific terms (79):
nr2f2, cdx4, adar, tdrd6b, foxh1, tdgf1, bbs4, zeb2a, pdlim7, tbxta, efna5b, buc, foxc1a, mib1, chuk, ephb4b, chd7, cactin, stk31, pxna, axin1, cdh2, neo1a, ripply1, fxr1,
nkd1, ccdc80, tdrd5, naa35, nr2f1b, tdrd6a, cyp26a1, prrc1, apc, scube2, rap1b, dctn2, kcnh1b, vangl2, tcf7l1b, sall1a, nr2f1a, rfng, fn1a, wnt8a, wnt1, tbx6, mef2aa, ptpn21, tdrd15,
rapgef1a, fgf8a, myhz1.1, tdrd1, rbm24b, efhc2, supt6h, rbm24a, pou5f3, ptprub, efnb2a, chrd, kcnh1a, naa50, epha3, ripply2, pum1, kif22, her7, bcl2l10, ppp2r3a, tdrd7a, shha, crim1, mapk14a,
tdrd7b, pld6, lef1, ldb3a
